# muscle organ development (GO:0007517)

Organism: Homo sapiens
Source: miEAA, GO Annotations indirect mature

microRNAs (746):
hsa-miR-30a-3p, hsa-miR-6752-5p, hsa-miR-4778-3p, hsa-miR-629-5p, hsa-miR-377-5p, hsa-miR-4635, hsa-miR-342-3p, hsa-miR-6778-3p, hsa-miR-615-3p, hsa-miR-4309, hsa-miR-590-3p, hsa-miR-660-3p, hsa-miR-873-5p, hsa-miR-324-3p, hsa-miR-6085, hsa-miR-4452, hsa-miR-3973, hsa-miR-6887-5p, hsa-miR-328-5p, hsa-miR-4472, hsa-miR-650, hsa-miR-6739-5p, hsa-miR-4768-3p, hsa-miR-6743-5p, hsa-miR-4789-5p,
hsa-miR-4650-3p, hsa-miR-3662, hsa-miR-190a-5p, hsa-miR-1298-5p, hsa-miR-8052, hsa-miR-6763-5p, hsa-miR-3689b-3p, hsa-miR-1915-5p, hsa-miR-211-5p, hsa-miR-4295, hsa-miR-6788-5p, hsa-miR-548ap-3p, hsa-miR-670-3p, hsa-miR-7704, hsa-miR-583, hsa-miR-6884-5p, hsa-let-7e-5p, hsa-miR-1228-3p, hsa-miR-6813-5p, hsa-miR-4775, hsa-miR-4257, hsa-miR-4794, hsa-miR-210-5p, hsa-miR-3663-5p, hsa-miR-1915-3p,
hsa-miR-92b-3p, hsa-miR-6835-3p, hsa-miR-6851-5p, hsa-miR-6827-3p, hsa-miR-548g-5p, hsa-miR-548x-5p, hsa-miR-5011-5p, hsa-miR-15a-5p, hsa-miR-4298, hsa-miR-3682-5p, hsa-miR-223-3p, hsa-miR-6764-5p, hsa-miR-365b-5p, hsa-miR-4650-5p, hsa-miR-4749-3p, hsa-miR-485-5p, hsa-miR-4311, hsa-miR-615-5p, hsa-miR-6840-3p, hsa-miR-208b-5p, hsa-miR-421, hsa-miR-524-5p, hsa-miR-6878-5p, hsa-miR-499a-3p, hsa-miR-944,
hsa-miR-6134, hsa-miR-939-3p, hsa-miR-4694-3p, hsa-miR-1207-5p, hsa-miR-1976, hsa-miR-4739, hsa-miR-3689c, hsa-miR-6739-3p, hsa-miR-4294, hsa-miR-1913, hsa-miR-29a-3p, hsa-miR-7162-5p, hsa-miR-6845-5p, hsa-miR-7851-3p, hsa-miR-8063, hsa-miR-6814-5p, hsa-miR-548ae-3p, hsa-miR-6864-3p, hsa-miR-423-5p, hsa-miR-548aj-3p, hsa-miR-6758-5p, hsa-miR-130a-3p, hsa-miR-17-5p, hsa-miR-301b-3p, hsa-miR-625-3p,
hsa-miR-550a-3p, hsa-miR-217-5p, hsa-miR-3175, hsa-miR-6808-5p, hsa-miR-6760-5p, hsa-miR-520d-5p, hsa-miR-204-3p, hsa-miR-4494, hsa-miR-6789-5p, hsa-miR-4510, hsa-miR-146b-3p, hsa-miR-4477a, hsa-miR-4649-3p, hsa-miR-208a-3p, hsa-miR-3666, hsa-miR-519e-5p, hsa-miR-330-5p, hsa-miR-25-5p, hsa-miR-9500, hsa-miR-20a-3p, hsa-miR-145-5p, hsa-miR-654-5p, hsa-miR-6861-5p, hsa-miR-4465, hsa-miR-3646,
hsa-miR-542-3p, hsa-miR-4313, hsa-miR-1827, hsa-miR-1289, hsa-miR-3162-5p, hsa-miR-192-5p, hsa-miR-4676-5p, hsa-miR-940, hsa-miR-19a-3p, hsa-miR-2467-3p, hsa-miR-449b-5p, hsa-miR-212-3p, hsa-miR-3689a-3p, hsa-miR-6129, hsa-miR-4524b-3p, hsa-miR-548az-5p, hsa-miR-4443, hsa-miR-1226-5p, hsa-miR-3198, hsa-miR-30d-5p, hsa-miR-6890-3p, hsa-miR-548f-5p, hsa-miR-548j-3p, hsa-miR-6891-5p, hsa-miR-656-5p,
hsa-miR-106a-3p, hsa-miR-196a-3p, hsa-miR-32-5p, hsa-miR-125b-5p, hsa-miR-5580-3p, hsa-miR-642a-3p, hsa-miR-6732-3p, hsa-miR-4723-5p, hsa-miR-6804-5p, hsa-miR-1249-5p, hsa-miR-4661-5p, hsa-miR-4680-5p, hsa-miR-1268a, hsa-miR-6811-5p, hsa-miR-4711-3p, hsa-miR-6720-5p, hsa-miR-3978, hsa-miR-3171, hsa-miR-4314, hsa-miR-6780a-5p, hsa-miR-1224-3p, hsa-miR-1305, hsa-miR-499a-5p, hsa-miR-4704-3p, hsa-miR-4688,
hsa-miR-3149, hsa-miR-31-5p, hsa-miR-3690, hsa-miR-3133, hsa-miR-4713-5p, hsa-miR-27a-3p, hsa-miR-297, hsa-miR-6811-3p, hsa-miR-28-5p, hsa-miR-3613-3p, hsa-miR-6856-5p, hsa-miR-196b-5p, hsa-miR-3688-3p, hsa-miR-4537, hsa-miR-299-3p, hsa-miR-877-3p, hsa-miR-98-5p, hsa-miR-519d-5p, hsa-miR-6847-3p, hsa-miR-641, hsa-miR-6812-5p, hsa-miR-450a-5p, hsa-miR-548am-3p, hsa-miR-7156-5p, hsa-miR-4700-5p,
hsa-miR-497-5p, hsa-miR-30a-5p, hsa-let-7b-3p, hsa-miR-5195-3p, hsa-miR-7703, hsa-miR-218-5p, hsa-miR-6835-5p, hsa-miR-8076, hsa-miR-1269a, hsa-miR-183-3p, hsa-miR-649, hsa-miR-4648, hsa-miR-202-5p, hsa-miR-331-3p, hsa-miR-532-3p, hsa-miR-6832-5p, hsa-miR-519c-3p, hsa-miR-6765-5p, hsa-miR-6512-3p, hsa-miR-3616-5p, hsa-miR-4279, hsa-miR-7161-3p, hsa-miR-141-5p, hsa-miR-1255a, hsa-miR-6761-5p,
hsa-miR-4726-3p, hsa-miR-5690, hsa-miR-378a-5p, hsa-miR-1185-1-3p, hsa-miR-3926, hsa-miR-320e, hsa-miR-4657, hsa-let-7g-5p, hsa-miR-1268b, hsa-miR-6757-5p, hsa-miR-130b-5p, hsa-miR-3127-3p, hsa-miR-4259, hsa-miR-4776-3p, hsa-miR-515-5p, hsa-miR-132-3p, hsa-miR-6510-5p, hsa-miR-874-3p, hsa-miR-4487, hsa-miR-5572, hsa-miR-548p, hsa-miR-8485, hsa-miR-5698, hsa-miR-29b-3p, hsa-miR-3184-5p,
hsa-miR-4685-3p, hsa-miR-383-3p, hsa-miR-567, hsa-miR-6086, hsa-miR-9-3p, hsa-miR-3151-5p, hsa-miR-580-3p, hsa-miR-4520-5p, hsa-miR-133a-3p, hsa-miR-6888-3p, hsa-miR-4270, hsa-miR-562, hsa-miR-379-3p, hsa-miR-4276, hsa-miR-7-5p, hsa-miR-4723-3p, hsa-miR-502-3p, hsa-miR-1321, hsa-miR-3124-3p, hsa-miR-203b-5p, hsa-miR-196a-5p, hsa-miR-6506-5p, hsa-miR-939-5p, hsa-miR-661, hsa-miR-1185-2-3p,
hsa-miR-593-5p, hsa-miR-6513-5p, hsa-miR-5584-5p, hsa-miR-190a-3p, hsa-miR-211-3p, hsa-miR-450a-1-3p, hsa-miR-6759-3p, hsa-miR-6825-5p, hsa-miR-490-3p, hsa-miR-324-5p, hsa-miR-4307, hsa-miR-505-3p, hsa-miR-7160-5p, hsa-miR-140-5p, hsa-miR-571, hsa-miR-375-3p, hsa-miR-1237-3p, hsa-miR-575, hsa-miR-887-5p, hsa-miR-153-3p, hsa-miR-4646-5p, hsa-miR-3120-5p, hsa-miR-574-5p, hsa-miR-449a, hsa-miR-4735-5p,
hsa-miR-4324, hsa-miR-4500, hsa-miR-4753-3p, hsa-miR-6869-3p, hsa-miR-8055, hsa-miR-151a-3p, hsa-miR-665, hsa-miR-30c-2-3p, hsa-miR-548aq-3p, hsa-miR-202-3p, hsa-miR-409-3p, hsa-miR-142-3p, hsa-miR-3196, hsa-miR-8085, hsa-miR-3148, hsa-miR-4699-3p, hsa-miR-6731-5p, hsa-miR-1304-5p, hsa-miR-548aj-5p, hsa-miR-32-3p, hsa-miR-4435, hsa-miR-2682-5p, hsa-miR-607, hsa-miR-2114-5p, hsa-miR-7111-3p,
hsa-miR-30b-3p, hsa-miR-664a-5p, hsa-miR-15a-3p, hsa-miR-561-3p, hsa-miR-3929, hsa-miR-6789-3p, hsa-miR-4499, hsa-miR-339-5p, hsa-miR-7110-5p, hsa-miR-6796-5p, hsa-miR-1324, hsa-miR-19b-3p, hsa-miR-3163, hsa-miR-3664-5p, hsa-miR-6762-5p, hsa-miR-6742-5p, hsa-miR-6737-5p, hsa-miR-4793-3p, hsa-miR-544b, hsa-miR-2113, hsa-miR-18a-5p, hsa-miR-873-3p, hsa-miR-4267, hsa-miR-6821-3p, hsa-miR-1248,
hsa-miR-4724-5p, hsa-miR-326, hsa-miR-4668-5p, hsa-miR-203b-3p, hsa-miR-98-3p, hsa-miR-4254, hsa-miR-7976, hsa-miR-6514-3p, hsa-miR-520g-3p, hsa-miR-3937, hsa-miR-556-3p, hsa-miR-374a-3p, hsa-miR-6793-3p, hsa-miR-6831-5p, hsa-miR-449c-5p, hsa-miR-548ah-5p, hsa-miR-6513-3p, hsa-miR-181a-5p, hsa-miR-5691, hsa-miR-511-3p, hsa-miR-5088-3p, hsa-miR-619-5p, hsa-miR-1247-3p, hsa-miR-26a-5p, hsa-miR-6511a-5p,
hsa-miR-3153, hsa-miR-6499-5p, hsa-miR-6843-3p, hsa-miR-335-5p, hsa-miR-516b-3p, hsa-miR-6807-5p, hsa-miR-3173-5p, hsa-miR-204-5p, hsa-miR-365a-5p, hsa-miR-6867-5p, hsa-miR-8081, hsa-miR-6769a-5p, hsa-miR-7159-5p, hsa-miR-4287, hsa-miR-4668-3p, hsa-miR-539-5p, hsa-miR-4316, hsa-miR-4528, hsa-miR-3178, hsa-miR-6746-5p, hsa-miR-27b-3p, hsa-miR-340-5p, hsa-miR-4511, hsa-miR-7106-5p, hsa-miR-16-5p,
hsa-miR-1972, hsa-miR-548aa, hsa-miR-1307-3p, hsa-miR-128-3p, hsa-miR-3612, hsa-miR-6839-3p, hsa-miR-4284, hsa-miR-5689, hsa-miR-6715b-3p, hsa-miR-186-3p, hsa-miR-2276-3p, hsa-miR-3192-5p, hsa-miR-503-3p, hsa-miR-504-5p, hsa-miR-6829-3p, hsa-miR-651-3p, hsa-miR-4308, hsa-miR-92a-2-5p, hsa-miR-148a-3p, hsa-miR-6511b-5p, hsa-miR-6871-3p, hsa-miR-6890-5p, hsa-miR-4446-5p, hsa-miR-6770-5p, hsa-miR-4756-5p,
hsa-miR-3672, hsa-miR-6727-3p, hsa-miR-4795-5p, hsa-miR-7702, hsa-let-7f-2-3p, hsa-miR-99a-5p, hsa-miR-320a-3p, hsa-miR-1236-3p, hsa-miR-1255b-5p, hsa-miR-6848-3p, hsa-miR-6081, hsa-miR-19b-2-5p, hsa-miR-195-5p, hsa-miR-340-3p, hsa-miR-199a-3p, hsa-miR-4773, hsa-miR-3152-3p, hsa-miR-3160-3p, hsa-let-7f-5p, hsa-miR-522-3p, hsa-miR-3192-3p, hsa-miR-3941, hsa-miR-147a, hsa-miR-4426, hsa-miR-6832-3p,
hsa-miR-1914-5p, hsa-miR-188-5p, hsa-miR-4480, hsa-miR-448, hsa-miR-6838-5p, hsa-miR-4447, hsa-miR-6893-5p, hsa-miR-1180-3p, hsa-miR-193b-5p, hsa-miR-514a-5p, hsa-miR-3934-5p, hsa-miR-18b-5p, hsa-miR-541-3p, hsa-miR-647, hsa-miR-7156-3p, hsa-miR-632, hsa-miR-152-3p, hsa-miR-2052, hsa-miR-23a-3p, hsa-miR-4288, hsa-miR-4712-3p, hsa-miR-6732-5p, hsa-miR-6733-5p, hsa-miR-3186-5p, hsa-miR-10b-3p,
hsa-miR-5008-5p, hsa-miR-6499-3p, hsa-miR-192-3p, hsa-miR-411-3p, hsa-miR-548ah-3p, hsa-miR-6754-5p, hsa-miR-1294, hsa-miR-4762-3p, hsa-miR-766-3p, hsa-miR-1297, hsa-miR-6819-5p, hsa-miR-3197, hsa-miR-1200, hsa-miR-18a-3p, hsa-miR-200c-5p, hsa-miR-6779-5p, hsa-miR-519a-3p, hsa-miR-1910-3p, hsa-miR-7109-5p, hsa-miR-1343-5p, hsa-miR-544a, hsa-miR-6869-5p, hsa-miR-19a-5p, hsa-miR-483-3p, hsa-miR-30e-3p,
hsa-miR-8062, hsa-miR-1302, hsa-miR-26a-2-3p, hsa-miR-6849-3p, hsa-let-7f-1-3p, hsa-miR-4506, hsa-miR-6728-3p, hsa-miR-5192, hsa-miR-223-5p, hsa-miR-4273, hsa-miR-545-3p, hsa-miR-548aw, hsa-miR-573, hsa-miR-6872-3p, hsa-miR-10a-3p, hsa-miR-34c-5p, hsa-miR-6801-5p, hsa-miR-3136-3p, hsa-miR-6785-5p, hsa-miR-6887-3p, hsa-miR-337-3p, hsa-miR-6756-3p, hsa-miR-6768-5p, hsa-miR-3927-3p, hsa-miR-548c-3p,
hsa-miR-520h, hsa-miR-1-3p, hsa-miR-6797-5p, hsa-miR-4659b-3p, hsa-miR-215-5p, hsa-miR-627-3p, hsa-miR-1468-3p, hsa-miR-130b-3p, hsa-miR-6504-3p, hsa-miR-4781-3p, hsa-miR-1281, hsa-miR-6799-5p, hsa-miR-149-5p, hsa-miR-3689d, hsa-miR-15b-5p, hsa-miR-610, hsa-miR-6881-3p, hsa-miR-150-5p, hsa-miR-194-5p, hsa-miR-9-5p, hsa-miR-7111-5p, hsa-miR-3116, hsa-miR-6805-3p, hsa-miR-6826-5p, hsa-miR-129-5p,
hsa-miR-877-5p, hsa-miR-764, hsa-miR-4719, hsa-miR-6830-3p, hsa-miR-4663, hsa-let-7d-5p, hsa-miR-122-5p, hsa-miR-516a-3p, hsa-miR-4422, hsa-miR-3199, hsa-miR-3609, hsa-miR-25-3p, hsa-miR-4522, hsa-let-7b-5p, hsa-miR-744-5p, hsa-miR-640, hsa-miR-3714, hsa-miR-6771-3p, hsa-miR-4463, hsa-miR-4710, hsa-miR-125a-3p, hsa-miR-3122, hsa-miR-4458, hsa-miR-6870-5p, hsa-miR-6780a-3p,
hsa-miR-2355-5p, hsa-miR-3187-5p, hsa-miR-603, hsa-miR-1304-3p, hsa-miR-484, hsa-miR-4722-3p, hsa-miR-148b-3p, hsa-miR-3667-3p, hsa-miR-149-3p, hsa-miR-6769b-3p, hsa-miR-214-3p, hsa-miR-4761-5p, hsa-miR-548t-5p, hsa-miR-6514-5p, hsa-miR-3183, hsa-miR-4491, hsa-miR-4693-3p, hsa-miR-1277-5p, hsa-miR-6758-3p, hsa-miR-6807-3p, hsa-miR-519b-3p, hsa-miR-1285-3p, hsa-miR-3185, hsa-miR-6747-3p, hsa-miR-6124,
hsa-miR-2681-5p, hsa-miR-21-5p, hsa-miR-4728-5p, hsa-miR-6516-5p, hsa-miR-936, hsa-miR-6799-3p, hsa-miR-6127, hsa-miR-29c-3p, hsa-miR-103a-3p, hsa-miR-135b-5p, hsa-miR-2278, hsa-miR-30c-1-3p, hsa-miR-3924, hsa-miR-6855-5p, hsa-miR-548n, hsa-miR-6771-5p, hsa-miR-548v, hsa-miR-4667-5p, hsa-miR-548t-3p, hsa-miR-7844-5p, hsa-miR-6077, hsa-miR-4252, hsa-miR-377-3p, hsa-miR-512-5p, hsa-miR-33a-3p,
hsa-miR-1226-3p, hsa-miR-6089, hsa-miR-558, hsa-miR-214-5p, hsa-miR-34a-5p, hsa-miR-6883-5p, hsa-miR-1231, hsa-miR-30d-3p, hsa-miR-5682, hsa-miR-6715a-3p, hsa-miR-6133, hsa-miR-19b-1-5p, hsa-miR-155-5p, hsa-miR-6818-5p, hsa-miR-193b-3p, hsa-miR-4485-5p, hsa-miR-4539, hsa-miR-6842-5p, hsa-miR-3150a-3p, hsa-miR-4647, hsa-miR-4714-3p, hsa-miR-642b-3p, hsa-miR-26a-1-3p, hsa-miR-455-3p, hsa-miR-362-3p,
hsa-miR-224-3p, hsa-miR-454-3p, hsa-miR-6782-3p, hsa-miR-329-3p, hsa-miR-501-3p, hsa-miR-511-5p, hsa-miR-302a-5p, hsa-let-7a-5p, hsa-miR-197-3p, hsa-miR-491-5p, hsa-miR-206, hsa-miR-6845-3p, hsa-miR-612, hsa-miR-5586-5p, hsa-miR-5089-5p, hsa-miR-604, hsa-miR-6795-5p, hsa-miR-3913-5p, hsa-miR-6860, hsa-miR-139-5p, hsa-miR-510-5p, hsa-miR-1273h-5p, hsa-miR-2116-3p, hsa-let-7a-3p, hsa-miR-5189-5p,
hsa-let-7i-5p, hsa-miR-4302, hsa-miR-3617-5p, hsa-miR-7158-3p, hsa-miR-20a-5p, hsa-miR-3648, hsa-miR-5010-3p, hsa-miR-576-5p, hsa-miR-6880-5p, hsa-miR-4698, hsa-miR-3691-3p, hsa-miR-513b-5p, hsa-miR-8089, hsa-miR-7847-3p, hsa-miR-6741-3p, hsa-miR-4716-5p, hsa-miR-4722-5p, hsa-miR-4455, hsa-miR-6505-5p, hsa-miR-92a-3p, hsa-miR-424-5p, hsa-miR-4478, hsa-miR-1295b-3p, hsa-miR-4789-3p, hsa-miR-548x-3p,
hsa-miR-4721, hsa-miR-6718-5p, hsa-miR-3190-5p, hsa-miR-3170, hsa-miR-183-5p, hsa-miR-486-3p, hsa-miR-2115-5p, hsa-miR-4638-5p, hsa-miR-7977, hsa-miR-6791-3p, hsa-miR-5680, hsa-miR-3173-3p, hsa-miR-4659a-3p, hsa-miR-6868-3p, hsa-miR-1295a, hsa-miR-6769b-5p, hsa-miR-26b-5p, hsa-miR-6130, hsa-miR-6885-5p, hsa-miR-34b-5p, hsa-miR-124-3p, hsa-let-7c-5p, hsa-miR-335-3p, hsa-miR-24-3p, hsa-miR-10b-5p,
hsa-miR-5695, hsa-miR-301a-3p, hsa-miR-3616-3p, hsa-miR-1264, hsa-miR-5588-3p, hsa-miR-508-5p, hsa-miR-4662b, hsa-miR-4441, hsa-miR-135b-3p, hsa-miR-302f, hsa-miR-767-5p, hsa-miR-190b-5p, hsa-miR-6762-3p, hsa-miR-3065-5p, hsa-miR-210-3p, hsa-miR-5681b, hsa-miR-570-3p, hsa-miR-4662a-3p, hsa-miR-4433a-3p, hsa-miR-8068, hsa-miR-6790-3p
